SLC5A12 (Homo sapiens): relations recorded in MSigDB transcription factor motif sets

SLC5A12 has its expression controlled by CUX1; HNF1A; PAX4; VSX1.